Organism: Bos taurus
Source: Gene Ontology annotations
Aspect: biological process
Evidence codes: IBA biological aspect of ancestor; IEA electronic annotation

Genes annotated directly (1):
- ADM (adrenomedullin): involved in, IBA

Genes annotated directly: involved in, IEA (6):
- EDN1 (endothelin 1)
- EDN2 (endothelin 2)
- KCNQ1 (potassium voltage-gated channel subfamily Q member 1)
- NPPA (natriuretic peptide A)
- SCN3B (sodium voltage-gated channel beta subunit 3)
- SLC1A1 (solute carrier family 1 member 1)

Further genes annotated to more specific terms (1):
- ADRB1 (adrenoceptor beta 1)

GO term: positive regulation of heart rate
Any process that activates or increases the frequency or rate of heart contraction.
Identifier: GO:0010460
Parent terms: is a regulation of heart rate; is a positive regulation of heart contraction
Child terms with annotated genes: positive regulation of heart rate by epinephrine-norepinephrine (1)
